GO0031571 mitotic cell cycle g1 s transition dna damage checkpoint
Rattus norvegicus, miEAA, miRWalk GO mature

microRNAs (8):
- rno-miR-30c-5p
- rno-miR-30d-5p
- rno-miR-30b-5p
- rno-miR-15a-5p
- rno-miR-30e-5p
- rno-miR-16-5p
- rno-miR-30a-5p
- rno-miR-322-5p
